Disease: congenital bile acid synthesis defect 4
Species: Homo sapiens
Database: GenCC gene-disease validity submissions
Identifier: MONDO:0008967

Genes (1):
- AMACR (alpha-methylacyl-CoA racemase): supportive (autosomal recessive, Orphanet) PMID:18577977; strong (autosomal recessive, PanelApp Australia) PMID:10655068 PMID:12512044
